Disease: Laryngomalacia
Species: Homo sapiens
Database: DisGeNET, all sources
UMLS: C0264303
Class: Congenital Abnormality

Score 0.1 to 0.3 (64):
VPS13B, APC, ARVCF, ASAH1, ATP6V1E1, CHN1, COMT, CREBBP, EP300, FGFR2, GP1BB, H3-3A, HOXD13, HSPG2, KCNMA1, KRT6A, KRT6B, KRT16, KRT17, LMNA, LRP4, MECP2, MEIS2, MIPEP, KMT2A,
MYBPC1, NFIX, PCNT, POR, RPL10, RREB1, SOX9, TBX1, TBX3, HIRA, UFD1, WFS1, WRN, KAT6A, LTBP4, SEC24C, SEMA3E, HDAC4, POLR3A, AGTPBP1, KAT6B, ORC6, SETBP1, TCTN3, AFF4,
AHDC1, MAGEL2, CHD7, ARID1B, ASXL3, UBE3B, SCARF2, TBCK, HYLS1, JMJD1C, KANSL1, UNC80, KIF7, KCNMA1-AS1

Score below 0.1, mostly text-mined (3):
- IL1B (interleukin 1 beta)
- IL6 (interleukin 6)
- FOXP1 (forkhead box P1)
